# Golgi trans cisterna

Organism: Canis lupus familiaris
Source: Gene Ontology annotations
Aspect: cellular component
Evidence codes: IEA electronic annotation

The Golgi cisterna farthest from the endoplasmic reticulum; the final processing compartment through which proteins pass before exiting the Golgi apparatus; the compartment in which N-linked protein glycosylation is completed.

Genes annotated directly (1):
- HID1 (HID1 domain containing): located in, IEA

Further genes annotated to more specific terms (1):
- ST3GAL1 (ST3 beta-galactoside alpha-2,3-sialyltransferase 1)

Identifier: GO:0000138
Parent terms: is a Golgi cisterna
Child terms with annotated genes: Golgi trans cisterna membrane (1)
